Disease: autoimmune disease of the nervous system
Species: Rattus norvegicus
Database: Rat Genome Database disease ontology annotations
Description: An autoimmune disease affecting the nervous system.
Identifier: DOID:438
Synonyms: autoimmune disorders of the nervous system; autoimmune nervous system diseases; autoimmune nervous system disorder; nervous system autoimmune disorders; Nervous System Immune Diseases; nervous system immune disorders
Parent terms: is a autoimmune disease; is a nervous system disease
Child terms with annotated genes: Aicardi-Goutieres syndrome (11); autoimmune disease of central nervous system (313); autoimmune disease of eyes, ear, nose and throat (24); autoimmune disease of peripheral nervous system (58); Vogt-Koyanagi-Harada disease (7); Stiff-Person syndrome (8); polyradiculoneuropathy (12); central nervous system vasculitis (28); Experimental Nervous System Autoimmune Disease (192); Anti-N-Methyl-D-Aspartate Receptor Encephalitis (2)
Further genes annotated only to more specific terms: 377
Evidence codes: ISO sequence orthology

Genes annotated directly (4):
- Aldoc (aldolase, fructose-bisphosphate C): ISO PMID:16356555
- Anxa5 (annexin A5): ISO PMID:15486486
- Eomes (eomesodermin): ISO from CTD PMID:27742544
- Mcam (melanoma cell adhesion molecule): ISO from CTD PMID:23595028
